Phenotype: metal resistance: normal (silver)
Species: Candida albicans SC5314
Database: Candida Genome Database phenotype annotations
Parent terms: is a metal resistance: normal

Genes whose perturbation gives this phenotype (1):
- CRP1 (Crp1p): null, homozygous diploid, classical genetics PMID:10737803
